Transcription factor: ZNF180 (zinc finger protein 180)
Species: Homo sapiens
Database: ChEA3 tissue library, all tissues
Content: genes co-expressed with the factor in samples of this tissue

Co-expressed genes (300):
AC006116.13, ERAS, METTL24, BP-2171C21.4, GNRH2, CTD-3018O17.6, EEF1AKMT3, RPS3P1, ZNF799, SDHCP2, CTD-2235C13.1, MTND2P2, C1DP5, CTC-260E6.12, SEL1L3, AC130360.8, HEATR4, IMPA1, PAICSP3, ZNF627, THAP12P8, LGSN, DPYSL2, RP11-111M22.2, RP11-98D18.7,
SLC8A3, FPGT-TNNI3K, RAP1BP1, RP11-1267H10.2, RANP8, LCT, RP11-578O24.2, HSPD1P10, USP31, ZNF28, CENPF, CDK8, BRMS1L, RP5-875O13.7, GPR61, TRIM68, MT1B, DAB1, ZNF100, ZNF426, DAAM1, MS4A18, PTENP1, LEMD3, ZNF396,
TRO, SPINK13, TSEN2, NOL6, PELI2, SGO2, AC004980.8, RP11-481N16.1, RBAK, ZNF8, FLVCR1, ZNF311, AGKP1, NBEA, OR52K3P, AIMP1P1, ATAD5, SERTM2, SREK1, RP11-697N18.1, VIPAS39, ZFP30, TMEM61, SKIC3, RP11-173E2.1,
PHIP, HAUS1P3, PM20D2, HSBP1, ZRANB2, MTF2, RP11-14I17.1, NEK1, PPIAP30, TADA2A, CXADR, ATPAF2, RP11-540B6.2, CEP57, CTD-3105H18.5, MRPS26, AC016727.3, PCDHA12, KLHL28, HMGN1P8, PRH1, TMF1, LNPK, PAAF1, MAP2K6,
KIAA1958, RICTOR, UBE4A, ZNF730, CTD-2331H12.5, AC025335.1, B4GALT6, MRPL42, FAM117B, MRM2, FIRRM, RGPD5, SLC22A16, ZNF224, MPHOSPH9, CXXC1P1, LRRC49, ZNF738, CCDC90B, ACVR2B, SRP9, NSMCE3, PDCD6IPP1, RP1-179N16.3, NUDCD3,
ZKSCAN3, CIAPIN1P, PANO1, RP11-792A8.3, GOLGA2P2Y, LYRM7, AASDHPPT, UBA6, SUMO1, ZNF7, YRDCP1, IQCB1, SYT4, AC019084.7, PSME3IP1, RP11-755J8.1, CKAP2, SRSF12, PCDHB12, PDS5B, TMX1, LRCH3, CIAO2AP2, PSMG4, LCLAT1,
CNTN5, TRPM6, ZNF549, ZNG1F, CTD-2651B20.2, FANCM, RAB14, DCX, ZNF347, DRAXIN, LAMTOR5, RP11-263K4.1, IGSF1, CST5, RPL6P8, PHF6, ICE2, RPL30P11, ARF4P2, ZNF761, PWWP2A, APOC3, EIF3EP2, AC011753.6, CD46,
RPL7L1P1, RBBP4, RPL21P32, CNEP1R1, OBI1, TDP1, HMGXB4, GRM6, TRNAU1AP, RP5-1063M23.3, CHRNA5, ERCC5, THAP12P9, WNK3, FLRT1, MTCO2P2, DBT, SUMO2, HNRNPA1P27, ZNF793, AC083863.5, POT1, USP17L7, EEF1B2P5, RP11-161H23.10,
TMEM116, TAF7, PSMC6, DYNLT2, PAICSP4, TMEM232, TRNT1, RP11-44D5.1, ZNF486, SANBR, TRIM59, AC156455.2, SNRPGP14, TMC2, DSCC1, BRWD1, FAR1, ASIP, LEAP2, CGGBP1, ZBTB33, FNBP1L, R3HCC1L, ZNF625-ZNF20, GOLPH3L,
EIF4E, AP4B1, AC016712.1, RSPH3, ARID1B, RP11-288K12.1, GAPDHP66, PRR19, CRYZL1, GLOD4, NUP54, MRPS14, STKLD1, ZNF502, TYW5, HARS1, LIN7C, AC114812.9, ZBED5, ZBTB26, KIAA0408, LHX9, GSTT4, ZNF594, ZNF714,
SERPINE3, RP11-153M7.3, LIN7B, HSPE1P7, CCDC142, NUP42, NUDT21, RP11-294O2.1, WSB1, IGHVII-20-3, LLNLF-187D8.1, ZNF887P, RFLNA, CTD-2542C24.2, CCDC138, TEX15, SPATA21, RP11-339B9.1, NIFKP6, RPL23AP84, NDUFAF5, METTL2B, C2orf15, KRABD5, CSMD3,
CSRNP3, XPNPEP3, RP11-420K14.1, BET1, RP11-618K16.4, MBD5, CEP41, ZNF420, RSBN1L, RTP1, MTND4P9, DHFR2, MAPK1IP1L, UNGP3, CDC20B, RINL, RP11-74M13.4, RP3-452M16.1, APPL2, LRRC37A14P, RP11-167N4.4, TMEM8B, VMA21, RP11-12A20.4, KB-1396H2.2
